# regulation of MAP kinase activity (GO:0043405)

Organism: Caenorhabditis elegans
Source: WormEnrichr library GO Biological Process GeneRIF Predicted zscore
Set type: genes predicted for the term from their co-expression with genes already linked to it

Genes (200):
M02E1.1, max-1, rbf-1, scd-2, glb-24, unc-80, dip-2, K10C3.4, unc-77, olrn-1, mrp-2, K05F1.6, F20D6.8, spv-1, F59E12.6, clh-2, nhr-20, nhr-84, zfp-1, sad-1, F21C10.3, qui-1, unc-2, wdfy-3, pitp-1,
snx-27, daf-5, acr-5, let-526, F21D12.3, jnk-1, ZK1307.7, marc-5, dkf-2, akap-1, M01B12.4, hipr-1, ckr-2, mpz-1, pde-4, jph-1, ced-5, magi-1, grk-1, sax-7, nhr-71, abts-3, gpcp-1, gpa-3, osm-3,
mgl-3, ZC443.4, adm-2, frm-1, unc-73, oga-1, unc-13, gei-17, miz-1, mnk-1, nlr-1, hda-4, F53C11.5, gpa-7, nhr-19, camt-1, unc-104, pef-1, ilcr-1, lgc-39, dop-5, unc-41, ncr-1, egl-27, tex-2,
ptp-3, magu-2, dyn-1, unc-79, clp-4, F26F12.3, lpin-1, daf-4, Y53F4B.12, dgk-3, sma-9, pkc-1, nrx-1, unc-103, gar-2, rbc-1, mef-2, M03C11.1, T13H5.1, unc-94, mfsd-6, nca-2, twk-2, DH11.5, ikke-1,
plc-1, F10E7.9, T04C9.1, tom-1, dmsr-1, ipla-2, sulp-1, pac-1, ipla-6, nhr-66, ztf-17, rga-6, aex-3, trk-1, pdzd-8, kcnl-3, vab-1, pho-5, che-12, daf-2, R06C1.6, egl-10, K09F6.10, F28C1.3, fbxl-1,
R04E5.8, rgs-1, tol-1, fmil-1, C34B4.2, nhr-4, ncl-1, eipr-1, mml-1, nsf-1, gbb-1, unc-14, nfki-1, K09F6.9, nhr-1, F58D5.5, ric-7, nhr-138, rgs-6, daf-19, tbc-8, ckk-1, cla-1, nep-11, R05G6.10,
jip-1, dop-2, lin-59, trp-2, pde-1, npr-14, dmsr-8, ncx-4, hif-1, F33G12.6, pde-2, mapk-15, T12A7.2, T28B11.1, ZC443.3, sipa-1, frm-10, lst-6, rrf-2, daf-1, unc-26, unc-36, unc-16, Y54G2A.26, cpna-5,
ehs-1, mig-38, F32B5.6, gpr-158, pdfr-1, gar-1, tent-5, egl-8, tax-6, nhr-6, nhr-88, vhp-1, tag-180, rpi-2, unc-10, nep-26, ZC239.6, K02A6.3, dgk-5, Y57G11C.18, egl-19, bug-1, F32B5.7, pde-3, ser-3
